# Piezo ion channels (PIEZO)

Organism: Drosophila melanogaster
Source: FlyBase gene groups

Members (2):
- Piezo (piezo)
- Pzl (Piezo-like)

Identifier: FBgg0000584
Parent terms: subgroup of Mechanosensitive ion channel subunits (MECHO); subgroup of Non-selective cation channel subunits (NSCC)
